Set: tnip1
Species: Homo sapiens
Database: Harmonizome dataset GeneRIF Biological Term Annotations
Description: TNFAIP3 interacting protein 1. This gene encodes an A20-binding protein which plays a role in autoimmunity and tissue homeostasis through the regulation of nuclear factor kappa-B activation. Mutations in this gene have been associated with psoriatic arthritis, rheumatoid arthritis, and systemic lupus erythematosus. Multiple transcript variants encoding different isoforms have been found for this gene. [provided by RefSeq, Nov 2011] (NCBI Entrez Gene Database, 10318)
Set type: biological term
Association: gene-biological term associations from literature-supported statements describing functions of genes
Measurement: association by literature curation

Genes (16):
IL23A, JAZF1, SP3, PRDM1, IL10, TNFAIP3, RARG, RARA, ETS1, TNIP1, NFKB1, HSPA6, PPARG, TP53, SP1, BLTP3A
